hsa-miR-302b-5p
Homo sapiens, DIANA-TarBase v9

Targets supported by PAR-CLIP (22):
HYOU1, VARS1, WDR26, STK38, FREM2, ZNF281, MT-ND2, KHDRBS1, LONRF1, SASH1, NT5E, ZNF711, RANBP2, DNMT3B, IGF2BP3, FNDC3A, PUM1, HNRNPU, RAB10, ZNF516, RPL38, PCDHGA3
